# Chronic berylliosis

Organism: Homo sapiens
Source: Enrichr library DisGeNET
Set type: genes associated with a disease
Resource: https://www.disgenet.org

Genes (18):
ACE, CCR5, CTLA4, CXCR4, FGF2, GSTT1, HLA-DPB1, HLA-DRB1, HLA-DRB6, HLA-DRB9, ITGAL, ITGB2, NAT2, PMP22, TGFB1, TNF, TRBV20OR9-2, UCHL1
